Set: Smooth muscle protein/calponin
Species: Homo sapiens
Database: Harmonizome dataset InterPro Predicted Protein Domain Annotations
Link: https://www.ebi.ac.uk/interpro/entry/IPR003096
Set type: protein domain
Association: protein-protein domain associations by sequence similarity to domain signatures
Measurement: association by computational motif search

Genes (11):
VAV3, TAGLN3, ARHGEF6, LIMCH1, CNN3, TAGLN, CNN2, VAV1, LMO7, CNN1, TAGLN2
